SP3 (Sp3 transcription factor) (part 3 of 4)
Homo sapiens, UniBind robust binding sites

Method: ChIP-seq peaks with a well-placed motif match, within 1000 bases of a transcription start site; from most of the collection's experiments

Genes with a site, most supported first, continued:
ZNF529 ZNF529-AS1 ZNF790 ZNF345 ENSG00000291239 ZNF420 AC010632.1 LINC01535 ZNF875 ZNF570 ZNF569 ZNF793 ZNF793-AS1 ZFP30 SIPA1L3 WDR87 DPF1 C19orf33 YIF1B CATSPERG AC005625.1 GGN SPRED3 TSLIG3C AC067969.2
MAP4K1-AS1 HNRNPL RINL SIRT2 NFKBIB FBXO17 AC011455.6 FBXO27 SYCN PLEKHG2 TIMM50 DYRK1B FBL MAP3K10 PLD3 SERTAD1 AC010271.2 SERTAD3 BLVRB SPTBN4 SHKBP1 NUMBL ITPKC COQ8B SNRPA
ACTMAP RAB4B ENSG00000171570 CYP2S1 HNRNPUL1 TGFB1 TMEM91 B9D2 EXOSC5 BCKDHA B3GNT8 DMAC2 PCAT19 AC243960.3 ENSG00000289298 RPS19 ARHGEF1 ERFL RABAC1 ATP1A3 ENSG00000285505 ZNF574 ENSG00000289115 POU2F2 ENSG00000254887
MIR4323 DEDD2 ZNF526 GSK3A ENSG00000279539 ERF ENSG00000268643 CIC PAFAH1B3 PRR19 MEGF8 ENSG00000213904 PHLDB3 CADM4 ZNF283 AC006213.2 ENSG00000267191 ZNF45 ZNF112 ENSG00000267173 ZNF285 ENSG00000267188 ZNF229 NECTIN2 TOMM40
ENSG00000267282 APOE APOC1 RELB CLASRP ZNF296 PPP1R37 ENSG00000267348 TRAPPC6A BLOC1S3 KLC3 ERCC2 ERCC1 FOSB RTN2 PPM1N VASP OPA3 EML2 QPCTL SNRPD2 ENSG00000279407 ENSG00000267395 DMWD SYMPK
MYPOP NOVA2 CCDC61 HIF3A CCDC8 CALM3 PPP5D1P PTGIR ENSG00000279161 DACT3 DACT3-AS1 PRKD2 STRN4 FKRP SLC1A5 AC008622.2 ARHGAP35 NPAS1 MIR3190 MIR3191 CCDC9 AC008532.1 INAFM1 DHX34 ENSG00000288827
SLC8A2 KPTN ENSG00000268061 NAPA BICRA BICRA-AS2 SELENOW BSPH1 CABP5 LIG1 ZSWIM9 ODAD1 EMP3 SYNGR4 TMEM143 KDELR1 GRWD1 CYTH2 LOC105372430 LMTK3 SACK1E SPHK2 AC022154.1 DBP SEC1P
CA11 MAMSTR FUT1 PPP1R15A NUCB1 DHDH BAX FTL GYS1 RUVBL2 LHB NTF4 AC008687.3 ENSG00000283663 SNRNP70 LIN7B PPFIA3 AC011450.1 DKKL1 PTH2 GFY SLC17A7 PIH1D1 FLT3LG ENSG00000273189
RPL13A RPS11 FCGRT PRRG2 NOSIP SCAF1 BCL2L12 IRF3 PRMT1 CPT1C AC011495.3 TSKS AP2A1 FUZ PTOV1 PTOV1-AS1 PNKP IL4I1 ATF5 NUP62 VRK3 ZNF473 ZNF473CR ZNF473-AS1 MYH14
KCNC3 NR1H2 POLD1 GARIN5A EMC10 JOSD2 LRRC4B SYT3 SHANK1 C19orf48P KLK15 KLK4 ENSG00000269495 KLK8 KLK13 ENSG00000267905 ENSG00000269403 ENSG00000268889 SPACA6 ZNF613 ZNF615 ZNF432 AC011468.5 ZNF841 ZNF616
PPP2R1A ZNF836 ENSG00000267827 AC010320.1 ZNF766 ZNF610 ZNF880 ZNF701 LOC137778871 ZNF83 LOC122539214 ZNF611 ZNF600 ZNF28 ZNF468 ZNF320 ZNF816 ZNF816-ZNF321P ZNF160 ZNF677 ZNF845 ZNF765 ZNF761 TPM3P9 ZNF813
MYADM ENSG00000228323 PRKCG CACNG6 NDUFA3 OSCAR PRPF31 TFPT CNOT3 TMC4 MBOAT7 TSEN34 LENG9 CDC42EP5 RDH13 TNNT1 TNNI3 DNAAF3-AS1 ENSG00000267110 DNAAF3 LOC124904795 SYT5 PPP6R1 HSPBP1 KMT5C
AC020922.4 COX6B2 SHISA7 ISOC2 ZNF628 ENSG00000269859 NAT14 SSC5D ZNF579 FIZ1 ZNF865 ZNF784 ZNF581 CCDC106 EPN1 AC008735.2 ZNF787 ZSCAN5A ZSCAN5A-AS1 ZNF471 ZNF470 ZNF470-DT ZNF71 ZIM2-AS1 ZNF805
ZNF460 ZNF460-AS1 ZNF304 AC005261.2 ZNF548 ENSG00000269533 ZNF17 ZNF749 ZNF419 ENSG00000268107 ZNF773 ZNF550 ZNF134 ZNF211 TPRG1LP1 ZNF552 ZNF256 ZNF606 ZNF606-AS1 ZSCAN18 ZNF329 ZNF274 ZNF544 ENSG00000283515 ZNF8-ERVK3-1
ZNF8-DT ZNF8 ZSCAN22 LOC105372480 A1BG-AS1 ZNF497 ENSG00000252211 ENSG00000268230 ENSG00000269054 ZNF837 RNF225 ZNF584 ENSG00000232098 ZNF324B ZNF324 ZNF446 AC012313.7 SLC27A5 ZBTB45 CHMP2A ENSG00000267858 MZF1 RPL23AP79 SH3YL1 ACP1
TMEM18 TMEM18-DT ENSG00000223751 LINC01115 SNTG2 SNTG2-AS1 ENSG00000290112 TRAPPC12 ADI1 LOC124907725 RNASEH1 RNASEH1-DT ENSG00000286905 RPS7 LOC124907726 COLEC11 RSAD2 CMPK2 ENSG00000236008 KIDINS220 ITGB1BP1 CPSF3 YWHAQ TAF1B KLF11
RRM2 HPCAL1 LOC101929691 NOL10 RN7SL832P PDIA6 FLJ33534 CIMIP5 ROCK2 E2F6 LPIN1 TRIB2 AC009486.2 LRATD1 DDX1 MYCN MYCNOS RAD51AP2 SMC6 GEN1 KCNS3 RDH14 LINC01376 MIR4757 OSR1
PUM2 GDF7 FKBP1B SF3B6 FAM228B TP53I3 PFN4 ITSN2 NCOA1 CENPO PTRHD1 ADCY3 DNAJC27 DNAJC27-AS1 ENSG00000289567 ASXL2 RAB10 SELENOI ADGRF3 CENPA DPYSL5 AGBL5 OST4 KHK ABHD1
PREB SLC5A6 ATRAID CAD SLC30A3 MPV17 EIF2B4 SNX17 ZNF513 PPM1G NRBP1 FNDC4 ZNF512 ENSG00000259080 LINC01460 MRPL33 FOSL2 WDR43 YPEL5 LBH GALNT14 MEMO1 SPAST SLC30A6 SLC30A6-DT
BIRC6 TTC27 ENSG00000119812 FEZ2 STRN EIF2AK2 SULT6B1 CEBPZOS CDC42EP3 RMDN2 CYP1B1 CYP1B1-AS1 ATL2 HNRNPLL GALM SRSF7 GEMIN6 SOS1 EML4 COX7A2L MTA3 KCNG3 AC010883.3 ZFP36L2 LINC01126
PLEKHH2 PPM1B ENSG00000273106 ENSG00000285542 LINC01833 ENSG00000274547 ENSG00000276670 SIX2 SRBD1 CRIPT PIGF SOCS5 ENSG00000222005 TTC7A MCFD2 CALM2 EPCAM ENSG00000234690 MSH2 KCNK12 FBXO11 LOC100506235 FOXN2 LOC105374593 PPP1R21
ENSG00000272663 ERLEC1 ENSG00000115239 PSME4 ACYP2 ENSG00000289065 SPTBN1 EML6 RTN4 CCDC88A PPP4R3B-DT PPP4R3B EFEMP1 CCDC85A VRK2 AC068193.1 FANCL AC007250.1 ENSG00000233723 ENSG00000271707 PAPOLG SANBR USP34 USP34-DT XPO1
LOC107985767 ENSG00000289855 FAM161A ENSG00000289247 COMMD1 B3GNT2 TMEM17 EHBP1 MDH1 WDPCP UGP2 ENSG00000289943 PELI1 LGALSL ENSG00000223935 AFTPH ENSG00000260101 SERTAD2 SLC1A4 CEP68 LINC02245 RAB1A ACTR2 ENSG00000273763 SPRED2
LOC105369167 C1D PPP3R1 AC017083.1 CNRIP1 APLF FBXO48 GFPT1 ANXA4 SMANTIS GMCL1 MXD1 PCBP1 PCBP1-AS1 LINC01816 TIMCC AC022201.2 TGFA ADD2 VAX2 ENSG00000277764 TEX261 LOC105374796 ENSG00000258881 NAGK
AC007881.3 PAIP2B ZNF638 ENSG00000289615 CYP26B1 EXOC6B SMYD5 PRADC1 CCT7 FBXO41 ALMS1 ENSG00000285068 TPRKB STAMBP DGUOK TET3 ENSG00000257800 MOB1A MTHFD2 AC073263.2 DCTN1 WDR54 ENSG00000159239 C2orf81 RTKN
INO80B INO80B-WBP1 MOGS AC005041.5 TTC31 CCDC142 PCGF1 AUP1 HTRA2 DOK1 LOXL3 SEMA4F HK2 POLE4 EVA1A MRPL19 GCFC2 AC005034.6 CTNNA2 AC022210.2 KCMF1 ENSG00000290085 TCF7L1 TGOLN2 ENSG00000290110
RETSAT ELMOD3 SH2D6 AC062037.3 MAT2A PARTICL GGCX VAMP8 RNF181 ENSG00000288858 TMEM150A USP39 ST3GAL5 ENSG00000232504 POLR1A PTCD3 CHMP3 RNF103 RNU2-63P LOC105374852 KRCC1 EIF2AK3 EIF2AK3-DT RPIA KCNIP3
FAHD2A ANKRD36C ENSG00000291176 ADRA2B TMEM127 CIAO1 SNRNP200 NCAPH NEURL3 LOC105373496 ARID5A KANSL3 LMAN2L CNNM4 CNNM3 ENSG00000289135 ANKRD39 ANKRD36 ANKRD36B COX5B ACTR1B LOC124900516 TMEM131 VWA3B TSGA10
AC079447.1 C2orf15 LIPT1 ENSG00000273155 MITD1 MRPL30 CHST10 PDCL3 RPL31 AC016738.1 CNOT11 RNF149 MIR5696 MAP4K4 POU3F3 AC018730.1 MRPS9 MRPS9-AS2 MRPS9-AS1 ROSSALIND ST6GAL2 GCC2 LIMS1 GCC2-AS1 CCDC138
SEPTIN10 SOWAHC BUB1 LOC105373554 ACOXL BCL2L11 MERTK TMEM87B AC093675.1 ZC3H6 POLR1B CHCHD5 SLC20A1 ENSG00000237753 CKAP2L ENSG00000234997 ZNG1B SLC35F5 CCDC93 ENSG00000279227 INSIG2 ENSG00000226856 STEAP3 DBI C2orf76
TMEM37 CFAP221 TMEM177 EPB41L5 TMEM185B RALB TFCP2L1 RNU4ATAC ENSG00000265451 NIFK TSN AC023347.1 ENSG00000290113 BIN1 MAP3K2 MAP3K2-DT AC068282.2 IWS1 SFT2D3 POLR2D SAP130 SMPD4 MZT2B VMA22 IMP4
PTPN18 ARHGEF4 ARHGEF4-AS1 PLEKHB2 SMPD4BP MZT2A CCDC74A LINC03124 GPR39 LYPD1 NCKAP5-AS2 CCNT2 ENSG00000224043 R3HDM1 ZRANB3 MCM6 DARS1 DARS1-AS1 SPOPL ENSG00000228043 ORC4 MBD5 LYPD6 RIF1 CACNB4
AC079790.1 FMNL2 ARL6IP6 PRPF40A GALNT13 NR4A2 GPD2 ACVR1C WDSUB1 MARCHF7 AC009961.1 CD302 AC009961.4 TANK ENSG00000224467 GCA COBLL1 TTC21B SCN9A STK39 CERS6 LRP2 PHOSPHO2 CFAP210 ENSG00000213160
UBR3 ERICH2 ENSG00000234350 GAD1 AC007405.2 GORASP2 TLK1 DCAF17 METTL8 CYBRD1 DYNC1I2 HAT1 ITGA6 PDK1 ENSG00000225205 SP3 ENSG00000289296 OLA1 LINC01305 GPR155 ENSG00000226853 ATF2 MIR933 AC096649.1 ATP5MC3
LNPK HOXD1 HAGLR MIR7704 MTX2 HNRNPA3 AC079305.3 MIR4444-1 NFE2L2 AC079305.1 PRKRA PJVK FKBP7 CERKL DNAJC10 NUP35 ZSWIM2 GULP1 WDR75 ENSG00000288866 AKAP19 HIBCH NEMP2 NEMP2-DT STAT1
NABP1 ENSG00000288900 STK17B HECW2 PGAP1 COQ10B HSPE1 HSPD1 HSPE1-MOB4 MOB4 SATB2 SATB2-AS1 SGO2 BZW1 BZW1-AS1 ORC2 ENSG00000183308 NDUFB3 HYCC2 CASP8 STRADB TRAK2 FZD7 AC069148.1 FAM117B
NBEAL1 CYP20A1 ENSG00000289294 PARD3B NDUFS1 EEF1B2 ZDBF2 KLF7 MIR7845 CCNYL1 FZD5 IDH1 IDH1-AS1 PIKFYVE RPE KANSL1L AC006994.2 BARD1 SNHG31 ATIC MARCHF4 SMARCAL1 ENSG00000235042 IGFBP2 TNS1
AAMP PNKD TMBIM1 CTDSP1 USP37 CNOT9 BCS1L ZNF142 LOC124906119 CDK5R2 NHEJ1 CNPPD1 ENSG00000290093 ZFAND2B ANKZF1 ATG9A TUBA4A TUBA4B DNAJB2 PTPRN DNPEP DNPEP-AS1 CHPF TMEM198 INHA
OBSL1 STK11IP SLC4A3 AP1S3 MRPL44 CUL3 RHBDD1 ENSG00000290086 COL4A4 COL4A3 MFF MFF-DT DNER TRIP12 FBXO36 CAB39 ENSG00000235013 AC009407.1 PSMD1 NUCLEOLIN PTMA ENSG00000289018 COPS7B PDE6D EIF4E2
TIGD1 MIR5001 EFHD1 GIGYF2 USP40 HJURP UBE2F UBE2F-SCLY SCLY PER2 ENSG00000283635 ASB1 AC016999.1 HDAC4 HDAC4-AS1 NDUFA10 COPS9 GPC1 ANKMY1 DUSP28 SNED1 MTERF4 ENSG00000289253 HDLBP FARP2
STK25 ENSG00000289555 ENSG00000233806 C20orf96 ZCCHC3 NRSN2 NRSN2-AS1 TRIB3 RBCK1 TBC1D20 CSNK2A1 FAM110A PSMF1 AL110114.1 ENSG00000274269 RAD21L1 SDCBP2 SDCBP2-AS1 NSFL1C STK35 SNRPB ZNF343 NOP56 MIR1292 IDH3B
ENSG00000228293 PCED1A VPS16 MRPS26 LZTS3 ENSG00000289183 DDRGK1 ITPA ENSG00000289494 SLC4A11 AL109976.1 DNAAF9 ADISSP CDC25B ENSG00000274949 AP5S1 MAVS PANK2 ENSG00000229539 SMOX ADRA1D PRNP RASSF2 SLC23A2 PCNA
CDS2 PROKR2 CHGB TRMT6 MCM8 ENSG00000286235 LRRN4 TMX4 ENSG00000229766 PLCB4 PAK5 ANKEF1 SNAP25 SNAP25-AS1 AL050403.2 JAG1 AL109837.2 TASP1 ESF1 NDUFAF5 SEL1L2 MACROD2 KIF16B BFSP1 DSTN
RRBP1 SNX5 MGME1 KAT14 PET117 ZNF133 DZANK1 POLR3F RBBP9 SMIM26 ENSG00000284776 DTD1 RIN2 AL121761.1 INSM1 KIZ ENSG00000289431 FOXA2 THBD NXT1 ENSG00000234832 LINC01431 GZF1 NAPB CST3
APMAP AL035661.2 ACSS1 ENTPD6 PYGB ABHD12 GINS1 NINL NANP ZNF337-AS1 ENSG00000226465 FRG1BP HM13-AS1 ID1 ENSG00000289875 BCL2L1 PDRG1 XKR7 KIF3B ENSG00000287850 ASXL1 NOL4L NOL4L-AS1 DNMT3B MAPRE1
SNTA1 CBFA2T2 NECAB3 AL121906.1 E2F1 PXMP4 CHMP4B ZNF341-AS1 RALY RALY-AS1 AHCY ITCH ENSG00000289720 PIGU TP53INP2 GGT7 ACSS2 MYH7B GSS TRPC4AP EDEM2 PROCR MMP24OS ENSG00000235214 EIF6
GDF5 CEP250 ERGIC3 SPAG4 ROMO1 NFS1 RBM39 ENSG00000289872 PHF20 SCAND1 AL035420.1 NORAD AL035420.3 EPB41L1 TGIF2 TGIF2-RAB5IF RAB5IF DSN1 MTCL2 RBL1 AL136172.1 MROH8 RPN2 SRC BLCAP
AL109614.1 CTNNBL1 VSTM2L TTI1 RPRD1B TGM2 SNHG17 SNHG11 RALGAPB ARHGAP40 SLC32A1 ACTR5 PPP1R16B SACK1D DHX35 ENSG00000261431 AL023803.3 MAFB TOP1 PLCG1 PLCG1-AS1 ZHX3 LPIN3 CHD6 SRSF6
ENSG00000288000 L3MBTL1 IFT52 Z98752.4 MYBL2 OSER1 OSER1-DT TTPAL SERINC3 ADA YWHAB AL008725.1 PABPC1L TOMM34 STK4 STK4-DT SDC4 SYS1 SYS1-DBNDD2 DBNDD2 TNNC2 SNX21 ACOT8 ZSWIM3 CTSA
NEURL2 PLTP PCIF1 AL162458.1 ZNF335 SLC12A5 SLC12A5-AS1 SLC35H1 LOC124904917 ELMO2 NCOA3 ARFGEF2 CSE1L CSE1L-DT ZNFX1 ZFAS1 SNORD12C ENSG00000274760 ENSG00000277830 KCNB1 B4GALT5 SLC9A8 SPATA2 RNF114 SNAI1
UBE2V1 CEBPB CEBPB-AS1 LINC01271 PTPN1 PARD6B KCNG1 ZFP64 TSHZ2 CYP24A1 DOK5 MIMS2 RTF2 PMEPA1 NKILA RAB22A ENSG00000291067 VAPB STX16 STX16-NPEPL1 GNAS NELFCD ENSG00000285091 ATP5F1E ENSG00000289837
PHACTR3 CDH4 LSM14B SS18L1 ENSG00000130703 ADRM1 LAMA5 RPS21 RPS21-DT CABLES2 RPL7P3 ENSG00000273812 ENSG00000289634 SLCO4A1 AL357033.1 LINC00659 OGFR OGFR-AS1 TCFL5 DIDO1 GID8 BHLHE23 ENSG00000225978 HAR1B ENSG00000274915
MIR124-3 YTHDF1 NKAIN4 ARFGAP1 LOC105372725 PPDPF PTK6 FNDC11 HELZ2 STMN3 RTEL1-TNFRSF6B RTEL1 ARFRP1 ZGPAT ENSG00000273154 TPD52L2 ENSG00000268858 ENSG00000290226 DNAJC5 MIR647 MIR1914 ZNF512B SAMD10 PRPF6 SOX18
TCEA2 OPRL1 RGS19 LKAAEAR1 MYT1 AL121581.2 PCMTD2 LOC102724159 RBM11 HSPA13 NRIP1 CXADR BTG3 C21orf91 MRPL39 JAM2 ATP5PF GABPA APP APP-DT ADAMTS1 ADAMTS5 LTN1 USP16 AF129075.2
CCT8 GRIK1 TIAM1 SOD1 ENSG00000234509 SCAF4 HUNK MIS18A URB1 ENSG00000256073 EVA1C SYNJ1 PAXBP1-AS1 OLIG2 OLIG1 AP000282.1 IFNAR2 IFNAR2-IL10RB ENSG00000223799 IL10RB IFNAR1 ENSG00000289238 DNAJC28 ITSN1 CRYZL1
SLC5A3 MRPS6 ENSG00000272657 RCAN1 ENSG00000288711 SETD4 ENSG00000236677 CBR1 ENSG00000289001 CBR3 CBR3-AS1 DOP1B MORC3 AP000692.2 CHAF1B SIM2 HLCS HLCS-AS1 TTC3 PIGP VPS26C AP001412.1 DYRK1A AP001437.1 AP001437.2
KCNJ6 ERG ETS2 PSMG1 AF129408.1 HMGN1 GET1 GET1-SH3BGR LCA5L SH3BGR BACE2 MIR3197 MX1 ENSG00000184012 ENSG00000227702 RIPK4 ENSG00000289513 PRDM15 AP001619.1 ZBTB21 ZNF295-AS1 RSPH1 RSPH1-DT SLC37A1 AP001628.2
WDR4 NDUFV3 PKNOX1 CSTB AGPAT3 TRAPPC10 PFKL CFAP410 AP001062.2 LRRC3 LRRC3-DT SUMO3 PTTG1IP ENSG00000289009 SLX9 LINC01547 POFUT2 ENSG00000223768 COL18A1 ENSG00000273796 SLC19A1 ENSG00000288885 AL133493.2 PCBP3 LSS
MCM3AP-AS1 AP001469.3 MCM3AP YBEY C21orf58 PCNT PRMT2 ENSG00000289511 IL17RA TMEM121B LINC01664 HDHD5 HDHD5-AS1 CECR2 BCL2L13 ATP6V1E1 PEX26 AC016027.1 ENSG00000288683 USP18 TMEM191B DGCR2 SLC25A1 HIRA MRPL40
UFD1-AS1 C22orf39 GNB1L RTL10 ENSG00000289960 COMT ARVCF TANGO2 TRMT2A RANBP1 ZDHHC8 LINC00896 RTN4R PRODHLP DGCR6L AC007663.3 ZNF74 TMEM191A SNAP29 PI4KA THAP7 THAP7-AS1 TMEM191C UBE2L3 YDJC
LOC107985532 MIR301B ENSG00000284630 YPEL1 MAPK1 TOP3B IGLV1-47 GNAZ RSPH14 RAB36 ZDHHC8BP ENSG00000234928 ENSG00000224277 GUSBP11 ENSG00000290440 CHCHD10 SMARCB1 DERL3 MIF SNRPD3 GUCD1 GGT1 LRRC75B SGSM1 KIAA1671
GRK3 GRK3-AS1 HPS4 SRRD MIAT ENSG00000226912 Z99774.1 MIATNB ENSG00000275942 ENSG00000276991 MN1 PITPNB TTC28-AS1 ENSG00000277460 TTC28 HSCB CHEK2 ZNRF3 ZNRF3-AS1 KREMEN1 GAS2L1 RASL10A AP1B1 ENSG00000290778 NEFH
AC000035.1 NIPSNAP1 NF2 ZMAT5 UQCR10 ASCC2 MTMR3 CASTOR1 TBC1D10A SF3A1 CCDC157 RNF215 SEC14L2 PES1 SLC35E4 DUSP18 OSBP2 MORC2 TUG1 SMTN SELENOM RNF185 MIR3928 LIMK2 DRG1
EIF4ENIF1 AL096701.4 SFI1 PISD PRR14L DEPDC5 ENSG00000285404 YWHAH ENSG00000230866 RTCB FBXO7 TIMP3 LARGE1 LINC01399 HMGXB4 TOM1 AL008635.1 Z82244.2 MCM5 RASD2 RBFOX2 Z95114.4 MYH9 MYH9-DT AL022313.2
FOXRED2 IFT27 MPST TST KCTD17 ELFN2 MFNG GGA1 SH3BP1 ENSG00000285304 PDXP ENSG00000100101 NOL12 TRIOBP GCAT MICALL1 PICK1 PLA2G6 MAFF TPTEP2-CSNK1E ENSG00000291015 DMC1 JOSD1 GTPBP1 SUN2
DNAL4 APOBEC3C ENSG00000284554 APOBEC3D APOBEC3F CBX7 LOC124905119 RPL3 SNORD43 SYNGR1 TAB1 MIEF1 ATF4 RPS19BP1 TNRC6B ENSG00000261202 SGSM3 MRTFA SLC25A17 ST13 XPNPEP3 RBX1 EP300 MIR1281 EP300-AS1
L3MBTL2 RANGAP1 ZC3H7B TEF ACO2 TOB2 ENSG00000289841 PHF5A POLR3H PMM1 DESI1 XRCC6 SREBF2 CENPM NAGA Z99716.2 SMDT1 NDUFA6 NDUFA6-DT AL021878.2 TCF20 ENSG00000182057 RRP7A SERHL2 RRP7BP
POLDIP3 Z93241.1 RNU12 CYB5R3 A4GALT ARFGAP3 PACSIN2 TTLL1 BIK TTLL12 EFCAB6 EFCAB6-DT PNPLA3 SAMM50 PRR5 PRR5-ARHGAP8 ARHGAP8 PHF21B NUP50 NUP50-DT KIAA0930 SIRAL2 FBLN1 ATXN10 LOC124905134
PPARA TTC38 GTSE1 GTSE1-DT TRMU CELSR1 ENSG00000288754 CERK TBC1D22A TRCR1 ZBED4 ALG12 CRELD2 PIM3 MIR6821 TRABD SELENOO TRABD-AS1 HDAC10 MAPK12 MAPK11 SBF1 NCAPH2 LMF2 SCO2
SYCE3 CHKB CHKB-DT ENSG00000224318 TRNT1 CRBN LRRN1 SETMAR BHLHE40 LMCD1 ENSG00000227110 RAD18 SETD5 THUMPD3-AS1 MTMR14 BRPF1 OGG1 TADA3 ARPC4 ARPC4-TTLL3 RPUSD3 JAGN1 IL17RC ENSG00000288550 CRELD1
AC022007.1 TATDN2 ENSG00000272410 ENSG00000289763 SEC13 SLC6A1 ATG7 TAMM41 MKRN2 RAF1 ENSG00000290072 HDAC11 HDAC11-AS1 CHCHD4 TMEM43 XPC LSM3 SLC6A6 CCDC174 NR2C2 FGD5-AS1 CAPN7 COL6A4P1 SH3BP5 EAF1
METTL6 HACL1 BTD DPH3 OXNAD1 RFTN1 TBC1D5 LOC105376975 SATB1 RAB5A EFHB KAT2B SGO1 ENSG00000231304 UBE2E2 UBE2E2-DT UBE2E1 ENSG00000223791 RPL15 NKIRAS1 NR1D2 THRB ENSG00000228791 TOP2B MIR4442
NGLY1 SLC4A7 CMC1 AZI2 ZCWPW2 ENSG00000283563 RBMS3 STT3B ENSG00000288926 OSBPL10 ZNF860 GPD1L CMTM8 AC097639.1 CMTM6 DYNC1LI1 CNOT10 CRTAP SUSD5 FBXL2 LOC124909362 UBP1 PDCD6IP PDCD6IP-DT STAC
LRRFIP2 ENSG00000290046 PLCD1 ACAA1 OXSR1 XYLB ACVR2B LOC105377035 SLC25A38 AC104850.2 EIF1B ENTPD3-AS1 ENSG00000223797 RPL14 ZNF621 CTNNB1 ULK4 TRAK1 VIPR1 SS18L2 SEC22C ENSG00000289558 NKTR ZBTB47 ENSG00000230084
POMGNT2 ANO10 AC006058.3 TCAIM AC104187.1 ENSG00000186448 ENSG00000233509 ZNF501 KIAA1143 KIF15 TMEM42 MIR564 EXOSC7 ZDHHC3 CDCP1 LARS2 LIMD1 SACM1L ENSG00000230530 LZTFL1 AC099782.2 FYCO1 ENSG00000288717 ALS2CL TMIE
CCDC12 NBEAL2 KIF9 KLHL18 PTPN23 PTPN23-DT SCAP ELP6 CSPG5 DHX30 CDC25A PLXNB1 CCDC51 TMA7 ENSG00000164053 AC134772.1 SHISA5 PFKFB4 SLC26A6 CELSR3 ENSG00000228350 IP6K2 PRKAR2A PRKAR2A-AS1 SLC25A20
ARIH2 ARIH2OS WDR6 DALRD3 NDUFAF3 MIR191 IMPDH2 AC137630.3 QRICH1 ENSG00000290315 USP19 LAMB2 CCDC71 KLHDC8B USP4 GPX1 DAG1 APEH IP6K1 TRAIP CAMKV MON1A RBM6 RBM5 MIR5787
GNAI2 LINC03143 SEMA3B ENSG00000232352 IFRD2 HYAL3 NAA80 HYAL1 TUSC2 RASSF1 RASSF1-AS1 NPRL2 CYB561D2 ENSG00000272104 TMEM115 LOC101928965 CISH MAPKAPK3 RBM15B DCAF1 GRM2 PARP3 RRP9 PCBP4 ABHD14B
ACY1 RPL29 DUSP7 POC1A TWF2-DT TWF2 PPM1M WDR82 GLYCTK PHF7 BAP1 SEMA3G NT5DC2 UQCC5 GNL3 PBRM1 GLT8D1 SPCS1 NEK4 STIMATE STIMATE-MUSTN1 RFT1 PRKCD AC097015.1 TKT
DCP1A CHDH IL17RB ACTR8 CACNA2D3 WNT5A WNT5A-AS1 ERC2 TASOR ARHGEF3 AC097358.2 IL17RD ARF4 ENSG00000272146 DENND6A DENND6A-DT FLNB ABHD6 RPP14 HTD2 PDHB KCTD6 AC116036.2 FHIT CADPS
SYNPR THOC7 ATXN7 SCAANT1 PRICKLE2 PRICKLE2-DT ADAMTS9-AS2 MAGI1 SLC25A26 LRIG1 KBTBD8 AC020655.1 SUCLG2 SUCLG2-DT EOGT ENSG00000244513 FOXP1 LOC105377155 ENSG00000270562 GXYLT2 PPP4R2 FAM86DP LINC02018 ENSG00000241622 ZNF717
ROBO2 GBE1 CADM2 VGLL3 CGGBP1 ZNF654 LOC128031834 C3orf38 ARL13B PROS1 EPHA6 LOC124909397 CRYBG3 ENSG00000282527 RIOX2 CLDND1 CLDND1-AS1 CPOX ST3GAL6 ENSG00000239445 DCBLD2 AC091212.1 ENSG00000184220 TBC1D23 AC129803.1
NIT2 TOMM70 LNP1 TMEM45A TFG SENP7 TRMT10C PCNP ZBTB11 ZBTB11-AS1 NXPE3 NFKBIZ ALCAM LINC01990 BBX IFT57 CIP2A DZIP3 NECTIN3 ENSG00000242242 PLCXD2 PHLDB2 C3orf52 SLC35A5 ATG3
RMP64 NEPRO-AS1 USF3 ZDHHC23 AC128687.2 QTRT2 CCDC191 ZBTB20 AC026341.1 ENSG00000288896 AC092468.1 IGSF11 B4GALT4 ARHGAP31 ARHGAP31-AS1 POGLUT1 TIMMDC1 ENSG00000272662 COX17 GSK3B GSK3B-DT LRRC58 BTNL12P FSTL1 STXBP5L
AC072026.2 POLQ GOLGB1 ENSG00000288868 EAF2 IQCB1 ILDR1 FAM162A MIX23 KPNA1 LOC107984000 PARP9 DTX3L PARP14 HSPBAP1 SEMA5B PDIA5 SEC22A ADCY5 HACD2 ENSG00000239523 MYLK CCDC14 KALRN ITGB5
OSBPL11 FAM86JP LINC02614 AC092903.2 ALG1L1P SLC41A3 SLC41A3-AS1 ALDH1L1 ALDH1L1-AS2 KLF15 CHST13 TXNRD3 TPRA1 ABTB1 RNU2-37P RUVBL1-AS1 RUVBL1 EEFSEC GATA2 ENSG00000244300 RPN1 RAB7A CFAP92 RAB43 CNBP
LOC105374101 HMCES AC137695.3 H1-10 EFCAB12 MBD4 IFT122 PLXND1 TMCC1 TMCC1-DT ENSG00000249846 FAM86HP COL6A6 PIK3R4 ATP2C1 ASTE1 NEK11 NUDT16 NUDT16-DT DNAJC13 NPHP3 NPHP3-AS1 NPHP3-ACAD11 CDV3 RAB6B
SLCO2A1 ANAPC13 CEP63 ENSG00000288700 PPP2R3A PCCB STAG1 STAG1-DT NCK1 NCK1-DT DZIP1L ARMC8 NME9 CEP70 FAIM MRPS22 COPB2 COPB2-DT RBP1 NMNAT3 CLSTN2 SLC25A36 RASA2 RNF7 ENSG00000285558
ATP1B3 TFDP2 GK5 XRN1 ATR TRPC1 AC072028.1 PCOLCE2 DIPK2A PLSCR4 PLSCR1 AGTR1 HLTF HLTF-AS1 HPS3 WWTR1 WWTR1-AS1 COMMD2 TSC22D2 SERP1 EIF2A SIAH2 ENSG00000289005 MED12L P2RY1
RAP2B AC117394.2 ENSG00000289885 ARHGEF26 ARHGEF26-AS1 DHX36 MME MISO1 SLC33A1 ENSG00000284952 LOC105374174 GMPS SSR3 TIPARP LINC00886 LEKR1 LINC00881 ENSG00000289409 CCNL1 SHOX2 RSRC1 MLF1 MLF1-DT GFM1 IQCJ-SCHIP1
IL12A IFT80 SMC4 TRIM59 TRIM59-IFT80 KPNA4 KRT8P12 PPM1L ENSG00000260572 SPTSSB GOLIM4 AC069243.1 ENSG00000206120 TERC Telomerase-vert MYNN LRRC34 LRRIQ4 SEC62 FHL1P1 GPR160 PHC3 SKIL AC026316.2 RPL22L1
EIF5A2 AC061708.1 TNIK ENSG00000279673 PLD1 FNDC3B ZNF639 ACTL6A NDUFB5 MRPL47 ENSG00000288698 USP13 TTC14 TTC14-DT CCDC39-AS1 CCDC39 FXR1 LAMP3 B3GNT5 MCF2L2 SNHG33 ABCC5 AC131235.3 AP2M1 ABCF3
VWA5B2 ALG3 EEF1AKMT4 EEF1AKMT4-ECE2 CAMK2N2 PSMD2 EIF4G1 FAM131A EPHB3 MAGEF1 LOC107986163 VPS8 EHHADH MIR5588 MAP3K13 TMEM41A TMEM41A-DT TRA2B ETV5 DGKG DNAJB11 TBCCD1 RFC4 MCF2L2P1 LINC02043
ST6GAL1 RPL39L BCL6 ENSG00000289331 ENSG00000290021 LPP LPP-AS2 TPRG1 ENSG00000234076 P3H2 P3H2-AS1 CCDC50 FGF12-AS2 MB21D2 OPA1 EEF1A1P23 LOC102724877 ENSG00000289385 ATP13A3 ENSG00000233058 TMEM44 ENSG00000229334 LSG1 FAM43A LINC01972
LINC01968 LOC124909475 ACAP2 PPP1R2 AC069213.1 APOD TNK2 ENSG00000224614 ENSG00000289747 SDHAP1 TFRC PCYT1A UBXN7 RNF168 FBXO45 WDR53 PIGX CEP19 PAK2 MELTF DLG1 DLG1-AS1 BDH1 SDHAP4 RUBCN
LRCH3 DRC9 RPL35A LMLN ENSG00000226435 ENSG00000291192 ZNF718 ZNF721 ABCA11P TMEM271 NEUID ATP5ME MYL5 PCGF3 PCGF3-AS1 IDUA FGFRL1 ENSG00000273179 MAEA UVSSA AC147067.1 SLBP TACC3 TMEM129 NSD2
POLN HAUS3 ENSG00000290263 MXD4 ZFYVE28 CFAP99 RNF4 FAM193A SH3BP2 SLC75A1 ENSG00000249673 NOP14 GRK4 HTT HTT-AS LRPAP1 FAM86EP ENSG00000253917 TMEM128 ENSG00000289032 LYAR ZBTB49 NSG1 STX18 STX18-AS1
EVC CRMP1 ENSG00000289414 WFS1 ENSG00000286176 MAN2B2 TBC1D14 AC097382.3 GRPEL1 ENSG00000245468 ACOX3 TRMT44 GPR78 FAM86KP LOC105369250 FAM86MP AC105916.1 WDR1 RNA5SP155 ENSG00000289865 HS3ST1 ENSG00000287778 NKX3-2 CPEB2 CPEB2-DT
ZBED11 ENSG00000288606 LAP3 MED28 MED28-DT NCAPG DCAF16 LCORL SLIT2 PACRGL DHX15 PI4K2B ZCCHC4 ANAPC4 SMIM20 RBPJ STIM2 STIM2-AS1 LINC02506 ARAP2 ARAP2-AS1 RELL1 PGM2 KLF3 ENSG00000231160
FAM114A1 MIR574 KLHL5 WDR19 ENSG00000249207 RFC1 UGDH UGDH-AS1 SMIM14 SMIM14-DT PDS5A RBM47 UCHL1 LIMCH1 TMEM33 ENSG00000249771 SLC30A9 BEND4 ATP8A1 ENSG00000260519 KCTD8 COMMD8 LOC107986277 NFXL1 NIPAL1
CNGA1 TEC SLAIN2 FRYL OCIAD2 DCUN1D4 SNORA26 DANCR LOC107986281 MIR4449 AC104066.4 RASL11B FIP1L1 ENSG00000282278 KIT KDR TMEM165 SRD5A3-AS1 CLOCK ENSG00000272969 EXOC1 CEP135 EXOC1-AS1 AASDH ENSG00000269921
PAICS PPAT SRP72 ENSG00000289393 HOPX SPINK2 POLR2B NOA1 ADGRL3 EPHA5 EPHA5-AS1 CENPC UBA6 UBA6-DT YTHDC1 RUFY3 GRSF1 MOB1B MOB1B-AS1 DCK SLC4A4 ADAMTS3 CXCL1 CXCL3 MTHFD2L
AC093677.2 AREG RCHY1 THAP6 CDKL2 G3BP2 USO1 NAAA NUP54 ENSG00000286074 STBD1 ENSG00000289515 SOWAHB SEPTIN11 ENSG00000289586 CCNI ENSG00000289496 CCNG2 CNOT6L ENSG00000289379 MRPL1 FRAS1 PRDM8 PRDM8-AS1 FGF5
CFAP299 BMP3 RASGEF1B ENSG00000284516 HNRNPD ENSG00000272677 ENOPH1 HNRNPDL SCD5 SEC31A THAP9 THAP9-AS1 LIN54 COPS4 COQ2 HPSE HELQ MRPS18C ABRAXAS1 GPAT3 ENSG00000250546 NKX6-1 CDS1 WDFY3 WDFY3-AS2
MAPK10 PTPN13 C4orf36 KLHL8 PPM1K PPM1K-DT HERC5 PYURF PIGY PIGY-DT HERC3 TIGD2 SNCA SNCA-AS1 CCSER1 PDLIM5 BMPR1B ENSG00000249599 UNC5C ENSG00000271474 STPG2 EIF4E AC019131.1 METAP1 ADH5
LOC100507053 MTTP TRMT10A DDIT4L DDIT4L-AS1 PPP3CA PPP3CA-DT SLC39A8 MANBA UBE2D3 ENSG00000246560 CISD2 SLC9B1 CENPE CXXC4 PPA2 GSTCD INTS12 NPNT TBCK AIMP1 PAPSS1 CYP2U1 CYP2U1-AS1 HADH
LEF1 RPL34 RPL34-DT COL25A1 COL25A1-DT CASP6 GAR1 GAR1-DT PITX2 FAM241A AP1AR ENSG00000260526 TIFA ZGRF1 LARP7 AC106864.1 CAMK2D UGT8 SNHG8 SNORA24 PRSS12 USP53 ENSG00000178636 PDE5A QRFPR
ANXA5 CCNA2 BBS7 BBS7-DT TRPC3 TRPC3-AS1 BLTP1 BBS12 ENSG00000224786 FGF2 AFG2A NUDT6 SPRY1 ANKRD50 FAT4 AC097462.3 PLK4 MFSD8 ABHD18 LARP1B PGRMC2 JADE1 SCLT1 C4orf33 PCDH10
PCDH10-DT ELF2 ENSG00000288785 MGARP NDUFC1 NAA15 RAB33B RAB33B-AS1 ENSG00000145391 AC112236.2 SCOC ENSG00000196951 ELMOD2 TBC1D9 ENSG00000273472 NOAZFP USP38 USP38-DT GAB1 SMARCA5 ANAPC10 ABCE1 ENSG00000285713 OTUD4 ENSG00000151611
POU4F2 TTC29 TMEM184C ENSG00000251298 ARHGAP10 LRBA RPS3A SH3D19 FHIP1A FHIP1A-DT GATB FBXW7 MIR4453HG MIR4453 ARFIP1 TIGD4 ENSG00000287642 TRIM2 ENSG00000288637 MND1 DCHS2 PLRG1 PDGFC ENSG00000250622 ETFDH
C4orf46 PPID RAPGEF2 NAF1 TMEM192 MSMO1 DDX60 PALLD SH3RF1 NEK1 CLCN3 HPF1 ENSG00000198948 GALNTL6 GALNT7 GALNT7-DT HMGB2 ENSG00000288728 SAP30 SAP30-DT GLRA3 GPM6A SPCS3 SPCS3-AS1 ENSG00000289149
NEIL3 ENSG00000177822 AC108142.1 CDKN2AIP ING2 ING2-DT TRAPPC11 RWDD4 STOX2 AC099343.2 IRF2 IRF2-DT AC099343.4 CASP3 PRIMPOL CENPU SLC25A4 LRP2BP ANKRD37 UFSP2 CFAP96 PDLIM3 FAM149A PLEKHG4B ENSG00000248925
PDCD6 PDCD6-AHRR EXOC3 ENSG00000221990 CEP72 ENSG00000249650 ZDHHC11B LOC124906471 BRD9 TRIP13 AC116351.2 NKD2 SLC12A7 ENSG00000279908 LPCAT1 ENSG00000271119 ENSG00000291055 ENSG00000188002 SDHAP3 NDUFS6 MRPL36 ADAMTS16 ADAMTS16-DT ICE1 ICE1-DT
MED10 ENSG00000287031 TENT4A CFAP90 LINC02226 MIR4458HG AC091965.1 LOC100419318 CCT5 ATPSCKMT CMBL MARCHF6 MARCHF6-DT ANKRD33B TRIO OTULINL OTULIN OTULIN-DT FBXL7 ZNF622 ENSG00000289112 RETREG1 AC022113.1 GUSBP1 PDZD2
MTMR12 ZFR SUB1 RAI14 RAD1 BRIX1 DNAJC21 SKP2 LMBRD2 NADK2 CPLANE1 CPLANE1-AS1 NUP155 WDR70 GDNF ENSG00000248587 OSMR ENSG00000249740 DAB2 ENSG00000289699 PTGER4 ENSG00000289540 TTC33 PRKAA1 ENSG00000288911
